Organism: Danio rerio
Source: Alliance of Genome Resources disease annotations
Evidence codes: IEA electronic annotation

Associated genes (13):
- myh6 (myosin, heavy chain 6, cardiac muscle, alpha): implicated via orthology, IEA based on Mhc (Dme)
- myh7 (myosin heavy chain 7): implicated via orthology, IEA based on Mhc (Dme)
- myh7l (myosin heavy chain 7-like): implicated via orthology, IEA based on Mhc (Dme)
- myhb (myosin, heavy chain b): implicated via orthology, IEA based on Mhc (Dme)
- myhc4 (myosin heavy chain 4): implicated via orthology, IEA based on Mhc (Dme)
- myhz1.1 (myosin, heavy polypeptide 1.1, skeletal muscle): implicated via orthology, IEA based on Mhc (Dme)
- myhz1.1l (myosin, heavy polypeptide 1.1, like): implicated via orthology, IEA based on Mhc (Dme)
- myhz1.2 (myosin, heavy polypeptide 1.2, skeletal muscle): implicated via orthology, IEA based on MYH3 (Hsa), Mhc (Dme)
- myhz1.3 (myosin, heavy polypeptide 1.3, skeletal muscle): implicated via orthology, IEA based on Mhc (Dme)
- myhz2 (myosin, heavy polypeptide 2, fast muscle specific): implicated via orthology, IEA based on Mhc (Dme)
- smyhc1 (slow myosin heavy chain 1): implicated via orthology, IEA based on Mhc (Dme)
- smyhc2 (slow myosin heavy chain 2): implicated via orthology, IEA based on Mhc (Dme)
- smyhc3 (slow myosin heavy chain 3): implicated via orthology, IEA based on Mhc (Dme)

Disease: distal arthrogryposis type 2B3
A distal arthrogryposis type 2B that has material basis in heterozygous mutation in the MYH3 gene on chromosome 17p13.1.
Identifier: DOID:0111602
Synonyms: DA2B3; distal arthrogryposis type 2B3 (Sheldon-Hall)
Parent terms: is a autosomal dominant disease; is a distal arthrogryposis type 2B
